Signature: Lung_LopezRio06_25genes_ShortTermvsLongTerm
Species: Homo sapiens
Database: GeneSigDB
Description: Supplemental Table 5a. Top 25 Probe Sets Differentially Expressed Between Short-term (< 1 year) and Long-term (>1 year) Survivors
Tissue: Lung
Study organism: Human
Platform: affy_U133A
Source paper: PMID 16540645, SuppTable5a1

Genes (21):
- MRGBP (MRG domain binding protein)
- JPT1 (Jupiter microtubule associated homolog 1)
- ALDH2 (aldehyde dehydrogenase 2 family member)
- PLXNA3 (plexin A3)
- AURKA (aurora kinase A)
- DCLRE1B (DNA cross-link repair 1B)
- CDC25C (cell division cycle 25C)
- ACOT7 (acyl-CoA thioesterase 7)
- TRIP13 (thyroid hormone receptor interactor 13)
- ST6GAL1 (ST6 beta-galactoside alpha-2,6-sialyltransferase 1)
- KIF4A (kinesin family member 4A)
- BTG2 (BTG anti-proliferation factor 2)
- MELK (maternal embryonic leucine zipper kinase)
- MBOAT2 (membrane bound glycerophospholipid O-acyltransferase 2)
- NR4A2 (nuclear receptor subfamily 4 group A member 2)
- HP (haptoglobin)
- BIRC5 (baculoviral IAP repeat containing 5)
- PIMREG (PICALM interacting mitotic regulator)
- CFI (complement factor I)
- FLNB (filamin B)
- RARRES1 (retinoic acid receptor responder 1)
